Phenotype: growth in exponential phase: decreased rate (glucitol)
Species: Saccharomyces cerevisiae S288C
Database: Saccharomyces Genome Database phenotype annotations
Parent terms: is a growth in exponential phase: decreased rate

Genes whose perturbation gives this phenotype (1):
- STT4 (1-phosphatidylinositol 4-kinase STT4): null, classical genetics, permissive temperature (25°C) PMID:8288577
